# 3-hydroxyisobutyric aciduria pathway

Organism: Homo sapiens
Source: Rat Genome Database Pathway Ontology annotations
Evidence codes: EXP inferred from experiment

A rare condition resulting from possible alterations in amino acid metabolism for which the causative genes are a matter of debate.

Genes annotated directly: EXP from SMPDB (30):
ABAT, ACAA2, ACAD8, ACADM, ACADS, ACADSB, ACAT1, ALDH2, ALDH6A1, AOX1, AUH, BCAT1, BCKDHA, BCKDHB, DBT, DLD, ECHS1, HIBADH, HIBCH, HMGCL, HMGCS2, HSD17B10, IVD, MCCC1, MCCC2,
MCEE, MMUT, OXCT1, PCCA, PCCB

Identifier: PW:0002569
Parent terms: is a inborn error of amino acid metabolism pathway
